decreased quadriceps weight
Mus musculus (genes given as human orthologs), Harmonizome dataset MPO Gene-Phenotype Associations

reduction in the weight of the group of four muscles (rectus femoris, vastus intermedius, vastus lateralis, and vastus medialis) which extend down the front of the thigh and are the major extensors of the knee joint (Mammalian Phenotype Ontology, MP_0010227)

Link: http://www.informatics.jax.org/searches/Phat.cgi?id=MP:0010227
Set type: phenotype
Association: gene-phenotype associations from phenotyping studies of knockout mice
Measurement: association by various assays depending on phenotype

Genes (7):
- SELENON (selenoprotein N)
- MTM1 (myotubularin 1)
- WFIKKN2 (WAP, follistatin/kazal, immunoglobulin, kunitz and netrin domain containing 2)
- FST (follistatin)
- HIF1AN (hypoxia inducible factor 1 subunit alpha inhibitor)
- WFIKKN1 (WAP, follistatin/kazal, immunoglobulin, kunitz and netrin domain containing 1)
- H6PD (hexose-6-phosphate dehydrogenase/glucose 1-dehydrogenase)
